Organism: Rattus norvegicus
Source: miEAA, GO Annotations indirect mature

microRNAs (1):
- rno-miR-21-3p

microRNA set: unidimensional cell growth (GO:0009826)
